Transcription factor: MTF2 (metal response element binding transcription factor 2)
Species: Homo sapiens
Database: ChEA3 tissue library, all tissues
Content: genes co-expressed with the factor in samples of this tissue

Co-expressed genes (300):
PTBP2, CXADR, RPL15, ZNF738, SRP9, SUMO2, SINHCAF, LDHB, ZNF714, HAUS1, PRPF40A, TERF1, SUMO1, HELLS, THYN1, MSH2, MRPL42, HMGB1, TET1, ENY2, SRP14, L1TD1, NR6A1, SNRPE, GLMN,
HNRNPDL, DNMT3A, RP11-768G7.1, EIF4E, MVK, MAD2L1, CRIPTO3, CHEK1, ZNF121, ZNF286A, PHIP, VRK1, PPAT, RPL7, ZNF253, SUGT1, SSB, USP44, COA1, UBE2V2, KLHL23, NANOG, SARNP, NASP, HPF1,
SNRPG, SNRPN, ZNF826P, ENAH, EEF1E1, ZFP42, ATAD5, CBX5, H2AZ1, SSBP1, HMGB3, FKBP3, C11orf91, SKP1, ZNF195, ZNF286B, GINS2, TCEAL8, POLR3G, SAAL1, HMGN3, BEX3, ZNF93, EXOSC8, G2E3,
MRPS18C, TMEM97, PSMA3, ZIC2, TCERG1, NREP, SNRPD1, ZNF43, N4BP2, AASS, RPAIN, ZNF100, POLB, ZNF814, NR2C1, WNK3, SKIL, TOPORS, DPY30, RO60, PARP2, RANBP17, C17orf75, ZWILCH, LSM5,
POU2F1, NPM1, SS18L2, HDAC2, RAN, PSMA2, VASH2, EIF1B, ANKRD10, CCDC138, PSIP1, TMA16, HNRNPA1, OTX2, BTF3L4, XRCC5, PARPBP, MMS22L, PSMA4, SMC3, IMMP1L, ELOVL6, CEP57L1, BARD1, ZNF626,
LINC02210, SNRPF, KNOP1, RTRAF, MND1, RNFT2, ZNF22, CWF19L2, CD200, TATDN1, ARID2, DGUOK, CRIPTO, H3-3A, TRIM59, KRT18P52, SRSF3, CCDC150, CHEK2, ATP5PO, RCN2, GINS4, USHBP1, YWHAQP5, CENPK,
ZNF442, ZNF326, BCAT1, OSTC, PDHB, PCLAF, SOX4, LSM3, NAE1, HIKESHI, MORF4L1, STMN1, TMEM258, CHD7, MIS18A, ATRX, TIA1, BRD3, SLC39A10, IFTAP, TPRKB, EXOSC3, CNTNAP2, TMSB15B, UBE2T,
KLHL7, TSPAN6, SRSF10, THUMPD1, PHC1, TMSB15A, FANCL, BCCIP, TXNL4A, PAICS, GINS1, PAFAH1B3, ZNF273, ZBTB8B, DHX36, ASF1A, CEP95, PRR4, TRA2A, RRP15, DCAF13, ZNF462, ILF2, SRSF7, ZNF850,
TUBA1A, CSRP2, SKIDA1, DEPDC1B, LIN28B, COXFA4, PNISR, ZIC5, FAM133B, LSM12, JADE1, ZNF382, WDHD1, SOX11, ZNF215, ABCB7, SNRPD2, IFT25, DUSP12, RBM25, PSMB5, DCP2, ZNF566, PPIL3, BRCA2,
HNRNPA1L3, DRAXIN, UTP6, RPL39L, FZD3, TIMCC, CKS1B, SERF1A, NDUFB6, CDC123, ZNF281, EIF3L, ZNF677, RP11-217O12.1, RAD51AP1, C9orf72, IP6K2, SNRPB2, UBE2N, SET, PHF6, C18orf54, GULP1, C11orf58, VTA1,
CWC27, MED28, C4orf46, ZNHIT3, SEM1, BLM, ZNF160, NDUFC1, DCLRE1C, NUDT15, RFC4, ACAT2, HACL1, PWP1, UPF3B, ZNF232, PAIP2, TOMM5, AGO1, CA14, PCDH11Y, NLGN4X, ZNF8, CENPU, ANP32E,
DMAC1, ABRAXAS1, RPS14, SNRPA1, SNRNP40, FAM117B, SKA1, SLC7A3, TMEM68, NAA25, RPL9, CWC15, ZNF300, RPL5, ABRACL, NSUN6, CCDC66, RFC3, CD24, MAP1B, ABHD12B, MED6, SMN2, CHCHD3, GMNN
